Organism: Caenorhabditis elegans
Source: WormEnrichr library Anatomic Associations WormBase 2018
Set type: genes associated with an anatomical structure

Genes (71):
- apr-1 (Adenomatous polyposis coli protein;Adenomatous polyposis coli protein-related protein 1)
- eor-2 (EOR-2)
- let-502 (Rho-associated protein kinase let-502)
- evl-20 (ADP-ribosylation factor-like protein 2)
- egl-18 (Putative transcription factor egl-18)
- mir-61 (ncRNA)
- ddb-1 (DNA damage-binding protein 1)
- set-1 (Histone-lysine N-methyltransferase set-1;SET domain-containing protein)
- sem-4 (Spalt-like protein sem-4)
- set-16 (PHD-type domain-containing protein)
- sel-1 (S5 DRBM domain-containing protein)
- sur-2 (Mediator of RNA polymerase II transcription subunit 23)
- let-418 (Protein let-418)
- cki-2 (Cyclin-dependent kinase inhibitor domain-containing protein)
- sel-8 (Protein lag-3)
- cki-1 (Cyclin-dependent kinase inhibitor 1)
- pry-1 (Axin-like protein pry-1)
- eps-8 (SAM domain-containing protein;SH3 domain-containing protein)
- sel-2 (Putative neurobeachin homolog)
- trr-1 (Transcription-associated protein 1)
- eor-1 (C2H2-type domain-containing protein;Zinc finger protein)
- lip-1 (Dual specificity protein phosphatase lip-1)
- vrk-1 (Serine/threonine-protein kinase VRK1)
- ect-2 (Protein ECT2)
- lin-35 (Retinoblastoma-like protein homolog lin-35)
- lin-31 (Protein lin-31)
- nhr-25 (Nuclear hormone receptor family member nhr-25)
- lin-53 (putative histone-binding protein lin-53)
- gon-14 (HAT C-terminal dimerization domain-containing protein)
- mir-84 (ncRNA)
- pak-1 (Serine/threonine-protein kinase pak-1)
- atg-4.1 (Cysteine protease atg-4.1)
- osm-11 (Notch ligand osm-11)
- ref-2 (Zinc finger transcription factor ref-2)
- daf-12 (Nuclear hormone receptor HR3;Nuclear hormone receptor family member daf-12)
- lst-5 (C2H2-type domain-containing protein)
- puf-8 (PUM-HD domain-containing protein)
- ceh-20 (Homeobox protein ceh-20)
- mir-48 (ncRNA)
- let-23 (Receptor tyrosine-protein kinase let-23;receptor protein-tyrosine kinase)
- set-2 (Histone-lysine N-methyltransferase set-2)
- smo-1 (Small ubiquitin-related modifier)
- lin-12 (lin-12/Notch intracellular domain)
- cdf-1 (Cation diffusion facilitator family protein 1;Zinc transporter 1)
- let-765 (Protein strawberry notch homolog)
- sur-5 (Acetoacetyl-CoA synthetase)
- let-7 (ncRNA)
- wdr-5.1 (WD repeat-containing protein wdr-5.1)
- smp-1 (Sema domain-containing protein;Semaphorin-1A)
- dep-1 (Receptor-type tyrosine-protein phosphatase dep-1)
- sop-3 (Mediator complex subunit 1;Mediator of RNA polymerase II transcription subunit 1.1)
- unc-62 (Homeobox protein unc-62)
- lin-11 (Protein lin-11)
- lin-39 (Homeobox protein lin-39)
- dpy-22 (Mediator of RNA polymerase II transcription subunit 12)
- dre-1 (F-box domain-containing protein;F-box protein dre-1)
- lin-36 (Protein lin-36)
- lin-4 (ncRNA)
- sem-5 (Sex muscle abnormal protein 5)
- let-60 (Ras protein let-60)
- bar-1 (Beta-catenin/armadillo-related protein 1)
- plx-1 (Sema domain-containing protein)
- lin-17 (Frizzled-4)
- vav-1 (Protein vav;Protein vav-1)
- lag-2 (Protein lag-2)
- egl-17 (uncharacterized protein)
- mab-5 (Homeobox protein mab-5)
- alg-1 (Protein argonaute-1)
- dab-1 (PID domain-containing protein)
- alx-1 (Apoptosis-linked gene 2-interacting protein X 1)
- lin-25 (Protein lin-25)

Gene list: P7.p(WBbt:0006895)
